# Low-Grade Fibromyxoid Sarcoma

Organism: Homo sapiens
Source: Harmonizome dataset DisGeNET Gene-Disease Associations
Set type: disease
Association: gene-disease associations curated from genetic association studies
Measurement: genetic association by data aggregation from genome-wide association and other genetic association studies

Genes (10):
- TCF4 (transcription factor 4)
- CREB3L2 (cAMP responsive element binding protein 3 like 2)
- CD24 (CD24 molecule)
- EWSR1 (EWS RNA binding protein 1)
- ANO1 (anoctamin 1)
- CREB3L1 (cAMP responsive element binding protein 3 like 1)
- FUS (FUS DNA/RNA binding protein)
- MUC4 (mucin 4, cell surface associated)
- CD34 (CD34 molecule)
- FOXL1 (forkhead box L1)

Link: https://www.disgenet.org/browser/0/1/0/C1275282
